PRR3
Homo sapiens, Harmonizome dataset Pathway Commons Protein-Protein Interactions

proline rich 3.  (NCBI Entrez Gene Database, 80742)

Link: http://www.ncbi.nlm.nih.gov/gene/80742
Set type: interacting protein
Association: protein-protein associations from low-throughput or high-throughput protein-protein interaction data
Measurement: association by data aggregation

Genes (9):
- MAX (MYC associated transcriptional regulator X)
- MYC (MYC proto-oncogene, bHLH transcription factor)
- ELAVL1 (ELAV like RNA binding protein 1)
- HNF4A (hepatocyte nuclear factor 4 alpha)
- LAMTOR3 (late endosomal/lysosomal adaptor, MAPK and MTOR activator 3)
- E2F1 (E2F transcription factor 1)
- ABCC2 (ATP binding cassette subfamily C member 2)
- TAF1 (TATA-box binding protein associated factor 1)
- HNRNPR (heterogeneous nuclear ribonucleoprotein R)
